Organism: Homo sapiens
Source: Harmonizome dataset CTD Gene-Disease Associations (part 2 of 2)
Set type: disease
Association: gene-disease associations by manual literature curation
Measurement: association by literature curation

Genes, continued:
MAPK4, ZFPM1, UQCRB, GRIK2, MMP16, GMPPB, SP7, PTPRR, RAB11A, WNT6, SLC25A34, COIL, MYCT1, IFT27, KCNG3, TMEM117, PIR, FOXM1, ZFAND2A, KPNA2, PRC1, PSMD12, ANP32A, TP53INP1, FAH,
SLC38A2, FGF7, RXRB, PON2, F5, PTGR1, GTF2H1, CTSZ, TBK1, ABHD3, CRYAA, DMGDH, COQ10B, RNF13, CLOCK, DUSP3, TPRKB, GTF2IRD2, HPS4, NPC2, PCSK5, SERPINB5, VHL, NCAPG2, PLS3,
ATP6V1A, CRYZ, EIF4A1, C9, SST, RGN, CCNF, FCGR2B, DLL4, SERPINA12, NDUFB10, RREB1, SNX1, BCL7C, EARS2, GABRG2, UOX, CDCA7L, UROD, KLHL21, SLC28A2, NFE2L3, LTBP4, FAM162A, SH3BP5,
NEDD9, NEFM, CDCA5, MYLIP, PTPN6, AHSG, RRM2B, SLC27A1, SAA3P, CAMK4, SULT1B1, PTGDS, TNNT2, EEF2, AIF1, DYNLL1, OLFML3, JUP, ADCYAP1, PRMT1, ESPL1, GINS2, PIMREG, BEX3, PAQR9,
ARPP19, ITIH2, RAPH1, ZFAND5, TFR2, DEFB1, IFRD2, CLEC10A, FAM13A, TYR, CTSC, CBR1, MUC13, SH3BGR, ZFP37, RHOF, CRYBG1, PHF19, STUB1, DNAJB1, FKBP11, RGS5, CTSH, CCL17, PPL,
TUBA4A, S100A10, DIO1, MAPKAPK3, AADAC, ENTPD1, PXMP2, PPP1R2, CPNE8, CCN4, ACMSD, GAS2, PICALM, OPRM1, APC, CD83, PLCB1, NFATC1, TCF19, ADK, CHST6, SYT7, CITED1, WBP1, TP53BP2,
PHYHD1, NDUFB7, ANKRD44, MRPL20, PEX16, U2AF1, TMEM38B, ARL8B, RAB38, ASB2, IKBIP, MYH4, FYN, SFRP1, CAMK2D, MYO1B, SHCBP1, PSMC4, ASF1B, TMPRSS2, SERPINB1, SERINC2, MYOD1, MMP11, CD34,
FXYD2, TSHZ1, PMVK, ADRM1, NDUFA5, FETUB, ATP6AP2, STXBP1, C1QC, YPEL5, PSMB3, PDZK1, FBLN1, NINJ1, TMEM97, AREG, PLCG1, PDE7A, CPD, ACAN, TRAF3, HMGN3, GNAO1, HIBADH, GPLD1,
EDEM1, KRT23, TM4SF4, RAB4A, PTPRE, PAK3, S1PR3, NGLY1, RAPGEF5, DYNLT3, NRARP, HSPB2, PRKG2, PRKRA, FAM110C, MYOM1, UNC119, ATP7B, IL11, PLG, ITGB5, SMAD1, CLIC4, WARS1, COL5A2,
POLB, GRIA2, ACTG2, ELOVL5, PRM2, ACSM2A, VBP1, EDC3, TYW3, DKK1, IL33R, TGFBI, PPP1R1B, CADPS2, MLXIPL, KNTC1, EGR4, COX6C, SLC6A12, UBQLN1, HHIP, CD82, PSMA7, DBT, HTR6,
NDRG4, IRF3, MEX3B, NDUFAB1, SRPX, ARAF, THBS4, RAB3D, NCOA3, PSMA4, PSRC1, UBE2I, NRAS, SLC6A9, MTR, FAM149A, NAPEPLD, CTSA, RICTOR, DNAJC15, ARHGAP45, ANGPTL6, GNB4, NRG4, CAND1,
RAB21, SHISA5, MIR146A, SPSB2, TIMM10, PSMB9, UBE2T, SAA1, BDKRB1, FKBP1B, N4BP2L1, DHX9, SMAD6, F13A1, REEP6, PPP1R3B, RARRES2, GMFB, SARDH, ATXN3, ADHFE1, HLF, SLC12A3, DAPK1, P4HB,
GRN, FGFR3, DNMT3A, EBP, ASAH1, SERPINF1, INSIG2, CIP2A, ADRA2C, LHX5, EMB, SLC4A2, UBE2D2, HS3ST5, LTC4S, DUSP18, SPC24, SUCLG2, SSR1, SLC7A8, SLC38A4, LMAN1, TNFRSF11A, WDR3, C4BPB,
NDUFB9, MAS1, GYS1, SNAP23, CUL4B, SLC6A18, LEAP2, YPEL3, FBXO31, TMEM47, BCAM, PTPN11, GSTZ1, GAMT, HTATIP2, STAT6, FGFR4, SLC6A6, IL3, SCNN1A, NPM1, PSMD4, TFAP2C, APOM, CAVIN2,
TCN2, CDK5R1, SMO, CSE1L, PKP2, FGL1, CLIP1, GAS5, SMARCA2, L1CAM, RECQL4, PPP2R2A, PNP, MFGE8, NOL3, CD47, BRCA2, CKMT2, PLCD3, NDE1, TRAK1, CCNDBP1, HSF2, BAG5, PIK3C2G,
MT1M, FXYD6, GRM3, IDH3G, NME6, TRIM13, RMND5A, BANP, H1-2, ITGB3, NR2F2, TFPI, MAP4, DMAC2L, ATP5F1E, TCF3, ATP2A1, DPYSL3, RPS6KA2, H4C16, CDH5, SRSF3, BLNK, SEPHS2, KRT19,
PIK3CA, CHST1, MRPS17, ERICH1, LETMD1, ERP29, CD226, MAFG, OSGIN1, THOC3, CEP135, LTB, PDIK1L, FADD, XRCC6, PFN2, SLC11A1, ADCY7, SCPEP1, SCNN1G, TTN, HPCAL1, LTBP1, MEOX2, IDO1,
SEMA3C, SPARCL1, FCER1A, SMPD2, MPC2, PLCD4, CBLL1, PCBP4, TRIM54, CDON, SLC25A22, AMPD2, PRKX, STEAP3, SURF1, GDE1, GFPT2, POLD2, GPCPD1, FKBP3, LRP1, DDC, SC5D, POLE2, PGAM1,
TUBB6, CAMKK2, HNRNPA1, HDAC4, ATP5PO, FZD1, TRAF4, BMF, STK17B, RBBP8, ART4, NR1D2, MAP1A, WNT10A, UBA5, DAB2, SSR2, HNRNPC, COPB2, APCDD1, HRG, COXFA4, FABP7, CRLS1, RPLP2,
RALGAPA1, PEX13, TMTC4, ST3GAL2, DDX18, SMPX, BET1L, MRPL46, BRF1, GPD1L, SPG21, VPS8, IAH1, TMEM9, SEC61A1, IFI44, ALDH18A1, ASL, ETFA, EIF4G2, DICER1, COL8A1, TMT1A, POLA2, CD4,
MTHFD1, GLI1, SOAT1, BAZ1A, IL15, FHL2, FANCI, DSP, HNRNPK, RPA2, GREM1, TSC1, HBA1, SOX11, CLDN7, CYP2F1, PRKCG, CADM1, ABLIM3, KLK8, AGXT2, CD5L, AMOTL2, DDHD1, ULK1,
TMCC1, MPZL2, TAF9, BLVRB, STRBP, MPP7, SP4, EIF1AX, SLC35B1, NDUFA2, SLC30A3, TNK2, PRODH2, TINAGL1, EXO1, CD46, TIMM13, GOLM1, ACSL4, ACER2, NTRK2, DUSP4, STK11, FZD7, POLG,
MAP4K4, GPT2, CRIP1, SOX18, UQCRC1, SRSF5, TBL1XR1, CASP10, NFIC, MAFA, TRAPPC6A, CPN2, ILDR2, MIS12, CDC23, MED4, ACTR6, TNNI1, ENPP4, APBA1, ADAM12, GAS2L3, BCL2L13, FCHSD2, ADSS1,
KLHL7, DAPK2, PKD1, SMYD3, REEP3, LRIG3, SBK1, RNASE1, SGCB, LARP6, NR2C1, SLC15A4, GJB3, OPRD1, HEATR1, SLC6A2, PEX2, RRAGC, SLC45A3, APOBEC1, DVL1, PFKM, MT1H, LPO, IL6R,
H2BC21, IRAK2, ARHGDIB, TAP1, BRAF, ACTA1, HLA-DQB1, SLC38A3, NRP2, ALDH5A1, HLA-DQA1, ALDH1L1, FLCN, UBR2, PPP5C, KAT2B, FBN2, SLC39A10, IVD, DNASE1, ASPG, DOCK4, TMEM176B, DAP, IDE,
CCNL1, ATP5MC1, ART3, HAGH, CITED4, NFKBIZ, CHSY1, STAT5A, NDC1, ABHD6, ATL2, GALR2, NOVA1, PLSCR4, WT1, ASPM, HOMER2, HRH1, SOCS5, SYT12, GATA6, PHF7, TMEM205, INSC, MRPL40,
GALNT16, LANCL2, KCNMB2, SIX4, CALCOCO1, TYMP, ALDH6A1, FAM117A, C4B, SCT, RRAS2, ANKRD12, KLK1, LSP1, BMPR2, SLC14A2, KMO, EXOSC4, GNAZ, KCNAB1, BEX2, GNMT, GRIA4, QDPR, PURA,
PIK3R2, ATP2A3, WSB2, NME3, ARID2, RPS4X, GBP2, GIPC1, BOK, KYAT1, SLC23A2, CTNNA1, HNRNPH1, SPON1, H2AC6, CELF2, GDA, ILK, PPM1D, VDAC2, TP63, F10, CHRM1, GJC1, THNSL2,
CBX4, SH3BGRL, AQP9, PLCG2, RGS17, PPP2R1B, HSPB7, RPIA, PDGFRL, CSF3R, REV1, CLN8, WNT5B, NMU, TIMM8B, RAB23, ARRDC4, NCOR1, DPEP1, WNT3A, FOXA3, RPS16, SSBP1, MYB, FAIM,
PANK1, HMBS, ISYNA1, ENTPD5, PRKACB, SERPIND1, H3-4, PXN, CEP55, SFTPC, KMT2A, FOXQ1, ART5, CRCP, RMND1, ABCB7, PSD, UNC93B1, EPN3, NUDT21, RAB26, SLC39A3, MARCHF6, MMD2, RPF2,
HS2ST1, DYNLRB1, LMTK1, ASPNAT, CTDSPL2, GAST, HOXA1, EPOR, PSMD1, HDAC2, EGLN1, TPO, CCT2, LY6E, PDK3, SLC17A6, CDC37, PYY, WIF1, FERMT2, CRKL, UBTF, YRDC, NUP210, ZBP1,
SMAD5, NEK4, SCN3A, ST8SIA4, CCDC80, BNIP2, BAZ1B, CLIP4, SEC63, DES, UGCG, EHBP1, ASRGL1, USP18, TXNL1, RFC4, SLC34A2, ANXA6, TDO2, VCP, SELENOW, TPD52, BCAR1, CYB5B, ZDHHC23,
VWA1, SETD7, PARP16, RPL23A, SLC39A9, SMAP1, COG6, ABHD15, PTPN12, RAD54B, ABCB6, POLR3K, AQP2, MYBBP1A, KCNK2, KPNA3, CALML4, PCYT1A, REEP5, TIE1, SEC24D, SMURF2, TIAM1, PGAM2, TENT5C,
SERPINA10, NDUFS5, GCAT, SRPRA, CLDN11, SLC1A1, ARC, PPIF, RACK1, CALD1, SLC37A4, TNFAIP8, IER5, NSDHL, COMMD6, XRCC1, IFNB1, PTGER4, ADRA1D, MELK, CCN5, XRCC3, IGFALS, PLSCR1, SLC7A2,
ANKRD1, EFEMP1, PDE4DIP, MITF, PA2G4, MDK, NDUFS8, OPA1, INPP1, HDGF, MRPS18B, AQP8, TOMM40, CSF2RA, NHERF2, MAN2B1, COL5A3, ACAD9, TAX1BP1, HMGN1, CSNK1E, PDE3B, KCNB1, NDUFS3, COX7A1,
LACTB2, BCKDHA, RPS5, CDV3, EIF4E, AKR1C2, MPHOSPH8, TSLIG3A, C8G, MIR214, KLHL9, GNG3, TAF5, ACSM5, KCNJ10, FLNB, PAIP2, A1BG, TUB, OLIG1, ADTRP, BICC1, SRSF4, ING4, ARMC10,
TINAG, USP43, RPL29, TGDS, PWP2, ACKR3, CAPG, RBM3, ELF3, CXCL11, ADORA1, ADRA1A, CD55, TPM3, DNMT3B, SYT1, XRCC4, TUBA1C, RPL8, PMM1, ACSM3, PUS1, CD81, CDC27, GOSR2,
CDC45, MCCC2, PCYOX1, MPST, ELF1, TIMM17A, S1PR2, MYOG, NNAT, CAVIN1, BAG2, BCAT2, PLPP2, CCKBR, MT1G, LAMP2, TBXAS1, NPR3, SNAP25, TOB1, TLR3, HLA-A, GUCY1B1, TMC4, GNPNAT1,
DNTTIP2, MOCS2, CLDN3, IL7, TTC27, RILPL2, S100A16, ORMDL2, MARVELD1, SH3BGRL2, MRPL50, CILP, ACOT8, MBD6, ROPN1L, TAP2, SCN1A, CTSE, IP6K2, GDPD3, CDC14B, CENPM, HEXA, PPP1R1A, CXXC5,
TUFM, KLF13, GNAI3, RAI14, ZNF117, SLC22A13, ASTL, GXYLT2, AUP1, WDR73, CACNG1, SLC2A7, CIMIP2A, PAWR, XPC, TRAF1, ALDH7A1, WIPI1, TNFRSF19, SAT1, PRKAR2A, ITGA2B, ADCY6, NUCKS1, RPL37A,
DNAJC12, RGS10, CALCRL, NEUROD1, ABCA5, SIRT3, CD93, MCF2L, SLC25A13, FAM107A, PEA15, NCOA2, JAG1, MCM3, PEBP1, HPX, PSMA2, STC1, MX1, RPS6KA3, HTR3A, LPA, HSPA13, SCFD1, IFT57,
FLOT2, SCAPER, CAPN10, ISLR, SUCNR1, SETMAR, FAM114A1, MAP4K3, ELMOD3, ABHD14A, SIRT5, SEC61B, FN3K, SIK2, SOX3, TSPAN1, PELI2, DAG1, PSMB4, CDT1, CPE, ADH4, YY1, HMGN2, PTGER2,
TNFSF12, SERP1, HINT1, ITGB8, MYCBP2, CSTA, GNB2, GALM, DYRK2, CTPS1, MAPRE1, MYBL1, TARS1, AKAP1, PNPLA8, YAP1, BAG3, MT3, MAPKAPK2, CSNK2A1, HAS2, BACE1, ALOX15, ATR, AVPR1A,
TNFSF9, ADD3, SLC5A5, PDPN, EDN2, FOXP2, SDHB, PGM3, PFN1, KIF1A, CALHM6, NCEH1, S100A1, PIGR, COX6B1, PSME4, CXCL13, UNC5C, NUP107, ADAP2, MOG, DDA1, DMRT2, CDK20, TNNI3K,
RAB40B, PLSCR2, CCL26, MYF5, TMCC3, FZD3, IFI16, MMADHC, RHOD, DSPP, MS4A6A, ABRACL, TXNDC17, PLA2G15, PTCHD4, ACOT12, MCOLN1, ARSG, GIMAP4, NUDT9, LMO1, CLSTN2, PDZD11, TMT1B, NXPH3,
PRELP, PKDCC, GPR161, RBBP9, ARF5, ING2, DMXL2, L2HGDH, PNPLA7, TSPAN3, JADE1, MYH1, MARS2, RDH13, PRSS35, FASTKD2, ENO2, FST, ATP1B1, NFIX, HTR1A, AADAT, SYN2, SOS1, ITSN1,
FZD5, SLC51B, DNAJA4, TPMT, UBE2H, NUDT1, PSMA6, MBD1, DLK1, SLC41A2, HJURP, DPP7, NHERF1, VIP, S100G, FMO3, CSHL1, TMED4, MRM3, LANCL1, CHL1, SPP2, RPL34, WTAP, E2F4,
STK24, GPSM1, ATG3, ADAM15, PGPEP1, SPAST, RALB, MPP1, GOLIM4, FBXO3, MARCHF2, OTULINL, TNNT3, SLC33A1, NARF, MIA, PRR16, MIS18BP1, MFSD1, PNLIPRP1, GRAMD2B, RFC3, TNNI3, SERPINA7, MIR21,
PPP3CB, FUBP1, CD28, PLA2G12A, IL4R, JMJD6, EXOSC2, SGK2, ACTR3, TYRP1, SLC15A2, CRY1, OAF, SFTPA1, WWTR1, F2RL1, ECE1, SMAD4, MUC1, MYBL2, SLPI, GUCA2A, PHACTR3, MRPL47, MIR205,
DRP2, MON1B, MRGPRF, KLC2, DDHD2, SVBP, BUD13, NOP2, SLC10A3, HAUS6, BMP8A, KCNC4, EDARADD, CD52, RPL5, NOP56, LTBR, TNFSF4, GNG11, UBE2N, RRAS, SPRY4, LIMA1, DDT, NPPC,
RPL17, SAA2, PPM1A, WNT1, HLA-DRB5, ATP5PB, SLC2A6, HOXA10, GTF2H4, CHKB, TIPE1, TMEFF1, LIG3, PPCS, ZBTB1, GREM2, CLASP2, EYA1, HACD3, XPA, CHDH, CDC73, SMURF1, TNFAIP1, CORO1B,
SCN2B, BPGM, CEP68, EIF2B3, PTPRM, SERTAD4, MIP, CELA2A, PPM1K, PRRC2A, FGF9, EIF5A, OPRK1, PF4, MAP3K8, RRAD, RCAN1, SKIL, PDP1, ACY1, EFHD1, H4C3, GULP1, FZD4, MSLN,
PLCE1, EIF2S2, RHOQ, SLCO3A1, NKX3-1, COX7C, RSRP1, CCR3, PPP1CB, HSF5, INCA1, KRT10, KRIT1, MAT2A, RO60, EGFL7, CENPS, SLC18A1, ADCY10, SIPA1L1, UPF2, HDAC7, LCT, ATXN10, ACAD11,
KAZN, TRPM6, MAP4K1, HOXB6, ARID5A, KDM5A, CDK19, RAB24, AIF1L, SART1, NANOS1, CHRNG, IMMT, AKT1S1, RBM15, SRR, REG3G, DMTF1, PHKA2, ORC4, C2CD2, FBXO21, SCN4B, NIN, RGCC,
MAPK6, GLRA1, EVI2A, NBL1, PPAT, ATP5IF1, ABHD2, LRRFIP1, NNMT, ERCC6L, IMPDH2, GBP1, TMEM80, FOXI2, LMBR1L, COPS6, MED23, VASH2, SENP8, CYP4F11, AKAP6, HS1BP3, CYS1, ASPHD1, TMEM9B,
CDC34, FANCG, LRP8, CBX5, ATAD2, IREB2, CTTN, SGO1, CARTPT, TCF7L2, RAD23A, CSF3, HSPA4L, CISH, LAMC2, SORBS3, HPCA, CLEC4D, NPTN, RBCK1, CNKSR3, CHFR, RFX5, ARIH2, ZKSCAN1,
GRIK3, RBM8A, SPIN4, DGKZ, NMB, GRPEL2, AGFG1, COQ7, NEB, SAXO6, PHKG2, EPB41, CCDC88A, GRHL1, SAC3D1, PTPRU, CMTM7, GAPDHS, SH3PXD2A, RANBP2, TACR2, FMO4, MTF2, TNNC2, EIF4H,
ACYP1, CCL4, MUC5AC, YWHAZ, GSDME, SERPINB9, HNRNPU, HDAC5, BIN1, IFIH1, MAPK13, MAP2K5, FDX1, FIGNL1, SYK, MEF2C, HELLS, HAX1, NACC2, P2RX5, AP3M1, ASAH2, GALNT15, C4BPA, PIAS2,
CDKAL1, NDUFB3, SPHK2, ZC3H11A, RAB15, MIR200B, PHF14, ITGAE, TSPAN12, IGSF9, WDR6, OTUD7B, TTLL12, SH3YL1, FAM110B, B3GNT5, ECHDC3, ADAMTS2, RNF213, ITGA3, TNFRSF25, AGO2, NLRP3, ADH5, RDX,
MXI1, ABHD4, DHRS2, MDM4, SPRR1A, ZEB2, KDELR3, PTPRK, DUSP8, STAT4, NT5E, IRF7, CASQ1, MIR210, GRK1, UBE4A, CHRNB3, RPUSD2, SLC4A3, FOXRED2, MAP3K13, DOHH, DSEL, FRRS1, NBEA,
PYCR2, MAD2L1BP, VPS72, TMEM256, ZNF608, COMMD8, CSTB, NPC1, RIPK1, GCHFR, YWHAH, CACNA2D1, SYNE1, GSK3A, OGA, ERBB4, POU2F1, RPL23, STK39, SI, BUB3, FOXO4, NDUFA1, OSBPL3, FANCL,
EPHA7, MXRA8, TCEAL9, SNCB, PNPO, NIF3L1, CBX1, OS9, KLF3, RGS12, ARHGAP24, ARPC4, MOXD1, PGM2, RAMP3, RASSF5, HJV, MTAP, CXCL6, ARSA, TMEM14A, TCP11L2, MBD4, DEPDC1, NAA38,
C1QTNF4, LRR1, PHLDB2, ATF7IP, EMILIN2, LDB3, SMPD1, CCNC, CSNK2A2, PBX1, RPS6KA5, TM4SF1, DUSP2, ASB15, TCOF1, GCNT1, KCNA1, SLN, CLPX, GSTO2, GTPBP4, SLC16A4, ERMP1, HNF1B, WNT10B,
GDPD5, MRPL49, IMPACT, BCKDK, ITPK1, APLP1, KIF12, RBP7, NRXN3, CLEC11A, QPRT, RALGPS2, TMEM98, OXR1, PI4K2B, PGRMC2, PLEKHA2, NUMBL, MRPS15, TMPRSS15, OPTN, NPTXR, CXADR, DKC1, MTO1,
CSAD, SHMT2, SLIT2, DNAJA2, MRPL22, TSFM, ATF1, CAD, RPLP0, TM4SF5, ENPEP, IFNA1, BCL10, KGD4, HEY1, MYH8, MYH9, DYNLT2B, CST3, ITGAX, COX5B, DCK, NT5DC2, MRAS, PSMB10,
CHAF1B, PCDH7, MRE11, CACNA1C, SLCO1B3, VPS13A, PPIH, C8A, THYN1, CLIC5, H2AZ2, USPL1, ERAP1, UPP2, HIPK3, GABRA5, PEX19, SUV39H1, TMEM176A, HPCAL4, SCARA5, SPA17, RPS27A, SAMD9L, MIOX,
RPL28, APH1B, ACTN2, ALG2, TMBIM1, SGPL1, ATOSA, BAG4, PPFIBP2, ATP6V1C1, TOMM70, TRAM1, GFOD1, HYAL1, SEC23B, METRNL, MAX, HEBP1, PIP5K1B, EREG, PSEN1, NBN, RAD51C, MT1F, ESD,
GRPEL1, MSN, IL2RB, KPNB1, MTSS1, GABRB2, ZBED8, TSNAX, TMEM168, NSMCE3, CPXM2, TEKT1, MRPS23, STK11IP, POU3F2, GRSF1, CDC14A, PSMD9, NLRP1, DHRS1, NEUROG3, MED24, GOT1L1, STRA13, PRR3,
STARD7, SLC35A2, ZW10, HM13, CAMTA2, SALL4, FBXO33, RASL12, PPP1R3D, STN1, GET3, SF3A2, CASP8AP2, NAV3, C5AR1, GHRH, SNRPA, STX1A, MMAB, CHCHD6, NIT1, EWSR1, FJX1, CCL24, RHBDF1,
PFDN5, SLC39A7, RFK, COBL, PCOLCE2, P2RY6, PPP2R5E, PLEKHA5, CCNT2, IDS, TACR1, FRK, TSPAN5, DCXR, SIRPA, CDH13, CD8A, LOXL1, FANCD2, CNN1, GLA, SORL1, BLM, CASR, SPON2,
GAS1, PSME1, KL, SCHIP1, MPC1, PBLD, SEL1L3, PKD2, SAMHD1, PIN1, CD302, PXDN, NUMA1, RASSF2, BMAL2, CIT, TSC22D2, MATK, ATP8A1, PDLIM4, ATP5MG, FAR1, SUB1, MORF4L2, SYVN1,
SOAT2, FH, DLST, RPL24, TOB2, RHBDF2, CTPS2, SGO2, GPR155, NECTIN2, SLC25A25, SIK1, EIF2AK2, LAMA3, SPRY2, ROCK2, IHH, ZFP36L2, ATP8B1, SOX2, TUBB2B, MT1X, LRRC52, ITK, SIM2,
CCK, INSRR, KCNH5, INPP5F, DYNC2H1, WASF1, PROKR2, PARP8, SLC45A4, USB1, TBC1D17, NEUROG1, DUSP28, GBA2, KPNA5, ACAD10, SHLD2, FGF19, IGDCC3, GLMN, TXNDC11, RNF7, ZNF287, SLC25A17, POLR2J,
PDE12, SH3D19, RPL7L1, COMMD5, PRCC, OSBPL11

Gene list: Hyperglycemia
Link: http://ctdbase.org/detail.go?type=disease&acc=MESH:D006943
